# negative regulation of unidimensional cell growth

Organism: Rattus norvegicus
Source: Gene Ontology annotations
Aspect: biological process
Evidence codes: IMP mutant phenotype

Any process that stops, prevents, or reduces the frequency, rate or extent of unidimensional cell growth, the process in which a cell irreversibly increases in size in one [spatial] dimension or along one axis.

Genes annotated directly (1):
- Cfl1 (cofilin 1): involved in, IMP PMID:24093776

Identifier: GO:0051511
Synonyms: down regulation of unidimensional cell growth; down-regulation of unidimensional cell growth; downregulation of unidimensional cell growth
Parent terms: is a negative regulation of cell morphogenesis; is a negative regulation of cell growth; is a negative regulation of developmental growth; is a regulation of unidimensional cell growth
Regulates: negatively regulates unidimensional cell growth
